Organism: Homo sapiens
Source: Harmonizome dataset GeneSigDB Published Gene Signatures
Set type: PubMedID
Association: gene-PubMedID associations by PubMedID of publication reporting gene signature
Measurement: association by data aggregation

Genes (73):
ABHD5, ADD3, ANXA1, BCAT2, BEX2, BID, C3, CA13, CHDH, CHKA, CHN2, CHPT1, COL9A1, CPD, CRYAB, CTBP2, CYP2F1, DCXR, DDIT4, DGAT1, DUSP6, DUSP9, EGLN3, EMID1, ETV5,
FGFR1, GLUL, GRB10, HLF, HP, HSD17B4, HSPA1B, KRT1, LIG3, LTF, LZTS2, MSRA, NFIB, NPNT, NT5C2, NUDT4, NUPR1, PGD, PIP, PKP1, PLEKHA2, PPFIBP2, RBP7, RCN2, RNF128,
SELENBP1, SFRP2, SH3D19, SKP2, SLC15A2, SLC1A1, SLC6A15, SOCS2, SPRED1, SPRED2, SPRY2, STK26, SYCP3, TCIM, TF, TJP3, TKT, TMPRSS2, TMPRSS4, TRIM46, TTC3, XPNPEP1, ZNF22

Gene list: 19717424-SuppTable1
Study: PMID:19717424
Link: http://genesigdb.org/genesigdb/signaturedetail.jsp?signatureId=19717424-SuppTable1
